Organism: Mus musculus
Source: MSigDB 2026.2.Mm, BioCarta pathways

Members (22):
Csnk2a1, Csnk2a2, Elk1, Fos, Grb2, Hras, Igf1, Igf1r, Irs1, Jun, Map2k1, Mapk3, Mapk8, Pik3ca, Pik3cg, Pik3r1, Ptpn11, Raf1, Rasa1, Shc1, Sos1, Srf

Set: BIOCARTA_IGF1_PATHWAY
IGF-1 Signaling Pathway. Insulin like growth factor 1 (IGF-1) and its receptor (IGF-1R) provide a potent proliferative signaling system that stimulates growth in many different cell types and blocks apoptosis. In vivo IGF-1 acts as an intermediate of many growth hormone responses, and may stimulate the growth of some types of cancer. IGF-1 also provides a mitogenic signal to act as a growth factor for many tissue culture cells. One component of IGF-1 mitogenic signaling is association of the receptor tyrosine kinase with Shc, Grb2, and Sos-1 to activate ras and the Map kinase cascade (raf, Mek, Erk). An endpoint of the Map kinase pathway is modification of transcription factor activity, such as activation of ELK transcription factors. Serum response factor (SRF) and AP-1 contribute to mitogenic signaling by many factors. Phosphorylation of IRS-1 and PI3 kinase activation are also involved in IGF-1 signaling, similar to insulin signaling.
